Organism: Homo sapiens
Source: Harmonizome dataset DisGeNET Gene-Phenotype Associations
Set type: phenotype
Association: gene-phenotype associations curated from genetic association studies
Measurement: genetic association by data aggregation from genome-wide association and other genetic association studies

Genes (10):
HLA-B, COL3A1, MLX, JAK2, PTPN22, F5, TEK, MEFV, STK11, IL12B

Gene set: Gastrointestinal Infarctions
Link: https://www.disgenet.org/browser/0/1/0/C3152231
